# negative regulation of programmed cell death

Organism: Arabidopsis thaliana
Source: Gene Ontology annotations
Aspect: biological process
Evidence codes: IBA biological aspect of ancestor; IDA direct assay; IEA electronic annotation; IGI genetic interaction; IMP mutant phenotype

Any process that stops, prevents, or reduces the frequency, rate or extent of programmed cell death, cell death resulting from activation of endogenous cellular processes.

Genes annotated directly (19):
- ACA11 (autoinhibited Ca2+-ATPase 11): acts upstream of or within, IGI with ACA4 PMID:20837703
- ACA4: acts upstream of or within, IGI with ACA11 PMID:20837703
- AT3G23450 (uncharacterized protein): acts upstream of or within, IDA PMID:30753577
- AT3G54360 (zinc ion binding protein): acts upstream of or within, IMP PMID:24285797
- AT4G34180 (Cyclase family protein): acts upstream of or within, IMP PMID:25862728
- AT5G61910 (DCD (Development and Cell Death) domain protein): involved in, IEA
- BI1 (BAX inhibitor 1): acts upstream of or within, IMP PMID:11593047; IMP PMID:16507080
- BON1 (Calcium-dependent phospholipid-binding Copine family protein): acts upstream of or within, IMP PMID:19522566 | involved in, IEA
- BON2 (Calcium-dependent phospholipid-binding Copine family protein): involved in, IEA
- BON3 (Calcium-dependent phospholipid-binding Copine family protein): acts upstream of or within, IMP PMID:19522566 | involved in, IEA
- DAD2 (Defender against death (DAD family) protein): acts upstream of or within, IMP PMID:31123095
- LSD1 (LSD1 zinc finger family protein): involved in, IGI with MC2, MC1 (has input MC1) PMID:21097903; IMP PMID:33924244; IBA
- MC2 (metacaspase 2): acts upstream of or within, IGI with LSD1 PMID:21097903
- NUDT7 (MutT/nudix family protein): involved in, IDA PMID:35597242; IMP PMID:35597242
- PUB13 (plant U-box 13): involved in, IEA
- RBOH F (respiratory burst oxidase protein F): acts upstream of or within, IMP PMID:11756663
- RBOHD (respiratory burst oxidase homologue D): acts upstream of or within, IGI with LSD1 PMID:16170317
- RING (SBP (S-ribonuclease binding protein) family protein): acts upstream of or within, IMP PMID:21926169
- VAD1 (GRAM domain family protein): acts upstream of or within, IMP PMID:15269331 | involved in, IMP PMID:17720753; IBA

Further genes annotated to more specific terms (11):
- AT1G64460 (phosphatidylinositol 4-kinase gamma-like protein)
- AT1G67950 (RNA-binding (RRM/RBD/RNP motifs) family protein)
- AT3G06610 (DNA-binding enhancer protein-like protein)
- AT4G17720 (RNA-binding (RRM/RBD/RNP motifs) family protein)
- BPA1 (binding partner of acd11 1)
- FZL (FZO-like protein)
- GILP (GSH-induced LITAF domain protein)
- GRL (transcription activator)
- MKP2 (MAPK phosphatase 2)
- RIN13 (RPM1 interacting protein 13)
- RIN4 (RPM1 interacting protein 4)

Identifier: GO:0043069
Synonyms: down regulation of programmed cell death; down-regulation of programmed cell death; downregulation of programmed cell death
Parent terms: is a regulation of programmed cell death; is a negative regulation of cellular process
Regulates: negatively regulates programmed cell death
Child terms with annotated genes: negative regulation of plant-type hypersensitive response (10); negative regulation of apoptotic process (2)
